Organism: Homo sapiens
Source: DSigDB
Evidence: ChEMBL activity

Targets (7):
- MTOR (mechanistic target of rapamycin kinase): Potency 16481.6 nM; Potency 18492.7 nM; Potency 14689.2 nM
- POLB (DNA polymerase beta): Potency 7079.5 nM
- ATAD5 (ATPase family AAA domain containing 5): Potency 2591.8 nM
- EHMT2 (euchromatic histone lysine methyltransferase 2): Potency 8436.8 nM
- FEN1 (flap structure-specific endonuclease 1): Potency 15003.0 nM
- DRD1 (dopamine receptor D1): Potency 11220.2 nM
- NPSR1 (neuropeptide S receptor 1): Potency 10000.0 nM

Compound: quinacrine
